Diffuse Alveolar Hemorrhage
Homo sapiens, Harmonizome dataset DisGeNET Gene-Disease Associations

Link: https://www.disgenet.org/browser/0/1/0/C4476767
Set type: disease
Association: gene-disease associations curated from genetic association studies
Measurement: genetic association by data aggregation from genome-wide association and other genetic association studies

Genes (21):
BCOR CYP2C9 FIP1L1 IRF2BP2 IRF8 NABP1 NPM1 NUMA1 PML PRKAR1A RARA SAMD9L SERPINA1 STAT3 STAT5B TBL1XR1 THPO TPMT VKORC1 XPR1 ZBTB16
